Kinase: Src (SRC proto-oncogene, non-receptor tyrosine kinase)
Organism: Rattus norvegicus
Source: PTMsigDB
Category: kinase substrate sites curated by PhosphoSitePlus

Substrates and sites (22):
- Adam17 (ADAM metallopeptidase domain 17): Y702
- Bcar1 (BCAR1 scaffold protein, Cas family member): Y508
- Cacna1c (calcium voltage-gated channel subunit alpha1 C): Y1787; Y1738
- Dnm1 (dynamin 1): Y597; Y231
- Dnm2 (dynamin 2): Y597; Y231
- Egfr (epidermal growth factor receptor): Y870
- Gabrg2 (gamma-aminobutyric acid type A receptor subunit gamma 2): Y411; Y413
- Git1 (GIT ArfGAP 1): Y554; Y293
- Gja1 (gap junction protein, alpha 1): Y265
- Gria2 (glutamate ionotropic receptor AMPA type subunit 2): Y876
- Grin2b (glutamate ionotropic receptor NMDA type subunit 2B): Y1336; Y1472
- Kcnq3 (potassium voltage-gated channel subfamily Q member 3): Y67; Y349
- P41350: Y14
- Pag1 (phosphoprotein membrane anchor with glycosphingolipid microdomains 1): Y314
- Panx1 (Pannexin 1): Y308
- Pdpk1 (3-phosphoinositide dependent protein kinase-1): Y379; Y9; Y376
- Prkcd (protein kinase C, delta): Y311; Y332
- Ptk2 (protein tyrosine kinase 2): Y928
- Smad1 (SMAD family member 1): S468
- Sptan1 (spectrin, alpha, non-erythrocytic 1): Y1176
- Src (SRC proto-oncogene, non-receptor tyrosine kinase): Y530
- Syn1 (synapsin I): Y301
